Organism: Homo sapiens
Source: Harmonizome dataset Tabula Sapiens Gene-Cell Associations
Set type: cell type
Association: gene-cell type associations by differential expression of gene across cell types
Measurement: gene expression by RNA-seq

Genes (100):
SEMA3G SSUH2 RUNDC3B PRPS2 TPM1 POPDC2 ABCA3 NREP CUBN DHH EHHADH KHK SLC8A1 NHERF2 CSTB APOLD1 NEBL RAB11FIP3 TMEM38A MMP15 ROM1 BAMBI APOA1 TSPAN2 PBLD
SLC25A4 CNFN PKIA LAPTM4B AKR1B1 AK4 NAV1 FILIP1 DOK4 FAM124B PFKP TMEM178A CLIC3 GSTM3 PODXL FLNC EMC10 IMPG2 JAG2 ARL15 NOTCH4 RBM24 LPCAT1 ABCG2 PHYHIPL
LRRK2 PEG10 CLDN5 CRYL1 NEB ISYNA1 ICAM2 GCHFR ADAMTS6 PPP1R12B RNF152 CSF3 NKX3-1 NES FGF18 SERPINE2 TMOD1 ITGA8 FDX1 SLC4A4 SERPINE1 FN1 LRRC49 PRICKLE1 F8
RBM20 DUOX1 MDH1 KCNN3 IGFBP3 SC5D HEY1 C2CD4B MMP24 TMEM88 GIPC2 TMPRSS5 ST8SIA6 DENND5B TIE1 PDLIM5 PTPRB MYH11 HILPDA CCDC80 BTNL9 COL10A1 BDH2 S100A2 EPHA4

Gene list: Tongue-endothelial cell of artery
endothelial cell of artery from tongue associated with CL_1000413 (Tabula Sapiens)
